# PMC6308911-mmc1.xlsx-ChEA IR IGH NGH-Genes INSR

Organism: Homo sapiens
Source: Enrichr library Rummagene kinases
Set type: gene sets mined from supplementary tables of open-access papers
Resource: https://rummagene.com/

Genes (81):
- ABCB5 (ATP binding cassette subfamily B member 5)
- AKAP9 (A-kinase anchoring protein 9)
- ANGPT4 (angiopoietin 4)
- APOB (apolipoprotein B)
- AR (androgen receptor)
- CD151 (CD151 molecule (Raph blood group))
- CD40 (CD40 molecule)
- CDKN1A (cyclin dependent kinase inhibitor 1A)
- CERS4 (ceramide synthase 4)
- COL12A1 (collagen type XII alpha 1 chain)
- COL7A1 (collagen type VII alpha 1 chain)
- CRISPLD2 (cysteine rich secretory protein LCCL domain containing 2)
- DAB1 (DAB adaptor protein 1)
- DUSP1 (dual specificity phosphatase 1)
- DUSP2 (dual specificity phosphatase 2)
- EPHX2 (epoxide hydrolase 2)
- FAM111A (FAM111 trypsin like peptidase A)
- FOXC2 (forkhead box C2)
- FZD3 (frizzled class receptor 3)
- GABRA5 (gamma-aminobutyric acid type A receptor subunit alpha5)
- GADD45A (growth arrest and DNA damage inducible alpha)
- GDI1 (GDP dissociation inhibitor 1)
- GLYCTK (glycerate kinase)
- GPC1 (glypican 1)
- GPM6B (glycoprotein M6B)
- GRB14 (growth factor receptor bound protein 14)
- GSN (gelsolin)
- HAPLN1 (hyaluronan and proteoglycan link protein 1)
- HNRNPA3 (heterogeneous nuclear ribonucleoprotein A3)
- HSPB6 (heat shock protein family B (small) member 6)
- IGF1 (insulin like growth factor 1)
- IGF2BP1 (insulin like growth factor 2 mRNA binding protein 1)
- IGSF8 (immunoglobulin superfamily member 8)
- IL33R (interleukin 33 receptor)
- IL6 (interleukin 6)
- ISM1 (isthmin 1)
- ITGA3 (integrin subunit alpha 3)
- KAZALD1 (Kazal type serine peptidase inhibitor domain 1)
- LEP (leptin)
- LGI4 (leucine rich repeat LGI family member 4)
- LIN7A (lin-7 cell polarity scaffold A)
- LRRC58 (leucine rich repeat containing 58)
- MAF (MAF bZIP transcription factor)
- MBNL2 (muscleblind like splicing regulator 2)
- MOXD1 (monooxygenase DBH like 1)
- MTUS1 (microtubule associated scaffold protein 1)
- MX1 (MX dynamin like GTPase 1)
- MX2 (MX dynamin like GTPase 2)
- NHLH1 (nescient helix-loop-helix 1)
- NTN4 (netrin 4)
- OLFM2 (olfactomedin 2)
- PCDH9 (protocadherin 9)
- PCMTD2 (protein-L-isoaspartate (D-aspartate) O-methyltransferase domain containing 2)
- PFKL (phosphofructokinase, liver type)
- PLXDC2 (plexin domain containing 2)
- POPDC3 (popeye domain cAMP effector 3)
- POSTN (periostin)
- PYGB (glycogen phosphorylase B)
- RGS19 (regulator of G protein signaling 19)
- RPA2 (replication protein A2)
- SCUBE3 (signal peptide, CUB domain and EGF like domain containing 3)
- SDK1 (sidekick cell adhesion molecule 1)
- SEMA3D (semaphorin 3D)
- SERPINB9 (serpin family B member 9)
- SLC24A3 (solute carrier family 24 member 3)
- SLC35A3 (solute carrier family 35 member A3)
- SLC7A2 (solute carrier family 7 member 2)
- SPOCD1 (SPOC domain containing 1)
- SRGN (serglycin)
- ST6GALNAC2 (ST6 N-acetylgalactosaminide alpha-2,6-sialyltransferase 2)
- TBC1D1 (TBC1 domain family member 1)
- TERF1 (telomeric repeat binding factor 1)
- TMEM168 (transmembrane protein 168)
- TRIL (TLR4 interactor with leucine rich repeats)
- TRIM63 (tripartite motif containing 63)
- TRIM71 (tripartite motif containing 71)
- TTC14 (tetratricopeptide repeat domain 14)
- WDR41 (WD repeat domain 41)
- ZDHHC20 (zDHHC palmitoyltransferase 20)
- ZNF704 (zinc finger protein 704)
- ZRANB2 (zinc finger RANBP2-type containing 2)

Study: PMC6308911
